Organism: Rattus norvegicus
Source: Reactome, Enrichment Map gene sets
Note: members projected from human orthologs

Genes (15):
Cysltr1, Cysltr2, Gpr17, Ltb4r, Ltb4r2, Ptgdr, Ptgdr2, Ptgdrl, Ptger1, Ptger2, Ptger3, Ptger4, Ptgfr, Ptgir, Tbxa2r

Pathway: Eicosanoid ligand-binding receptors
Identifier: R-RNO-391903.1
